Microtus ilaeus: curated Gene Ontology annotations
Source: UniProt-GOA
Evidence codes: ISS sequence or structural similarity

mitochondrial inner membrane (cellular component, GO:0005743)
- MT-CYB (Cytochrome b): located in, ISS
